Organism: Xenopus tropicalis
Source: Gene Ontology annotations
Aspect: molecular function
Evidence codes: IBA biological aspect of ancestor; IEA electronic annotation

Genes annotated directly (1):
- gdpd5 (glycerophosphodiester phosphodiesterase domain containing 5): enables, IEA

Genes annotated directly: enables, IEA; IBA (16):
LOC100488276, LOC100496658, plcb1, plcb2, plcb3, plcb4, plcd1, plcd3, plcd4, plce1, plcg1, plcg2, plch1, plch2, plcl1, plcl2

GO term: phosphatidylinositol-4,5-bisphosphate phospholipase C activity
Catalysis of the reaction: a 1,2-diacyl-sn-glycero-3-phospho-(1D-myo-inositol-4,5-bisphosphate) + H2O = 1D-myo-inositol 1,4,5-trisphosphate + a 1,2-diacyl-sn-glycerol + H+.
Identifier: GO:0004435
Synonyms: 1-phosphatidylinositol-4,5-bisphosphate phosphodiesterase activity; phosphatidylinositol-4,5-bisphosphate phospholipase C-type activity
Parent terms: is a C-type glycerophospholipase activity
